Transcription factor: ELK3 (ETS transcription factor ELK3)
Species: Homo sapiens
Database: ChEA3 tissue library, cervix
Content: genes co-expressed with the factor in samples of this tissue

Co-expressed genes (300):
ZNF354C, TBX18, CAMK2N1, FHOD3, ZNF518B, ELOVL4, MAP4K4, PTHLH, TFPI2, PLPPR5, ZNF879, CYGB, MBOAT2, FAM3C, ZNF658, EVA1A, FBXL21P, STEAP1, MAGEE1, GPR176, PALM2AKAP2, FAM3C2P, CYYR1, NTM, PCDHGC3,
RPL7AP28, ARL4C, INPP4B, WIF1, ALDH1A3, LRATD1, INSYN2B, GRIP1, PRNP, RBM46, ZNF878, MCC, BNC1, FGF5, EDNRA, BEX2, PAK2, STEAP1B, RPSAP52, CORO1C, NT5E, VEGFC, PCDHB6, FOXD1, SLC66A1LP,
PCDHA11, PCDHAC1, VSTM2L, TRAM1L1, ADGRF4, CXorf49, CXorf49B, CYP2J2, SLC26A7, BEX1, CCDC8, IRF6, EMP1, NET1, APCDD1L, EFNB2, ESM1, DCBLD2, TMBIM1, ZBED2, C18orf54, GCNT1, DKK1, CDC42EP5, RADX,
CNTNAP3P2, RP11-402P6.12, MATN3, B3GALNT1, AMIGO2, SOX30, C1orf116, BNIP3P17, ARHGAP29, CDC50B, CDH3, LRRC8C, MAP9, ALCAM, ZNF730, CYP24A1, NHLRC1, PCDHGC5, PPP1R14C, RNF152, RAB38, SMOC2, CAV1, RP11-478C6.6, TRPC1,
SCOC, BMAL2, KATNAL1, KDF1, SERPINB7, TRNP1, ZSCAN23, FLRT3, COL22A1, GALNT3, RSPO4, ETS1, AFAP1L2, AP3S1, EIF5A2, TGFA, F3, HAS2, ARB2BP, SPIN1, S100A14, EHD3, SYT1, PTBP3, RPS26P4,
ZNF658B, HSD17B3, KCNQ5, AKT3, LAMC2, RPL29P19, HERC3, PPP4R4, NAA20, SOX9, CGB8, SRPX, CDHR1, ANTXR2, QRFPR, CDH1, ZNF732, ZDHHC20, NETO1, SRC, ARL6, ARF6, CGGBP1, GJB2, FGFBP1,
DSTN, ASIC2, ITGB6, CCND2, TP63, GPR87, SPCS3, TCF7L1, IL13RA2, C14orf39, EXOC5, SNAI2, UAP1, GABRA5, CAV2, PCNPP3, CDC42, TMEM171, ZFP36L1, ITGA6, ELAVL2, SH3BGRL2, SERPINA5, EMB, PTMA,
S100A2, GPR150, OR2W3, GALNT5, EPHB2, MAJIN, ANKRD20A10P, TMEM125, SGMS2, CPNE3, SERPINB5, KLF7, B3GNT5, GPAT2, PI4K2B, EVC2, HMGA2, LAMA3, AIDA, PCDHGB5, HEBP2, SORCS3, BLCAP, SH2D5, PCDHGA7,
HTR7, CDK15, RIPPLY2, GCK, ZNF560, COL17A1, CPNE4, THBS1, DZIP1, OVOL2, RGS20, CRYBG1, ARSI, YWHAZ, PNLIPRP3, RBM11, WDFY1, KCTD8, MACROH2A2, PYGB, AD000091.3, SLC2A9, TWSG1, MRGPRX3, AC087762.1,
BCRP4, BNIP3P4, CTNND1, RAB18, GJB5, KRT6A, PTPN1, RAG1, STK39, PHYHIPL, CNTN1, SLFN13, BMS1P13, RP11-163O19.8, SFTPD, KPNA3, MYH16, RAB22A, MYO1B, PGAP4, SLFN5, FST, CDS1, ANXA8, INHBA,
IL20RA, ASAP2, PTPN12, PSPC1P2, MTSS1, FRMD6, PFN2, FKBP1A, ISY1-RAB43, EDARADD, HS3ST3A1, IFT52, HTR1B, MTMR6, CTCFL, CCIN, LHX1, GNPNAT1, PTPRZ1, GSTP1, RAP2A, PRR18, GS1-44D20.1, ADAM19, XDH,
LNX2, CST6, HSPE1P3, CTSV, NKX2-4, PEA15, SLC4A3, RALB, AC006116.27, FLRT2, ZNF625-ZNF20, RP11-83M16.3, ESX1, KRTAP2-3, EHF, ACTR2, WASF3, CALM1, PPARD, PPP2R5E, NRCAM, RP11-1070B7.2, P2RY2, ZFP28, CCND1
